Organism: Rattus norvegicus
Source: Gene Ontology annotations
Aspect: biological process
Further genes annotated only to more specific terms: 313
Evidence codes: ISO sequence orthology

Genes annotated directly (1):
- Tent4b (terminal nucleotidyltransferase 4B): involved in, ISO

GO term: carbohydrate homeostasis
A homeostatic process involved in the maintenance of an internal steady state of a carbohydrate within an organism or cell.
Identifier: GO:0033500
Parent terms: is a chemical homeostasis
Child terms with annotated genes: glucose homeostasis (309); ascorbate homeostasis (4)
